Tracheoesophageal fistula
Homo sapiens, Enrichr library Rare Diseases GeneRIF Gene Lists

Set type: genes associated with a disease
Resource: https://www.ncbi.nlm.nih.gov/gene/about-generif

Genes (18):
- LPP (LIM domain containing preferred translocation partner in lipoma)
- TBX2 (T-box transcription factor 2)
- TBX4 (T-box transcription factor 4)
- GLI3 (GLI family zinc finger 3)
- FGF8 (fibroblast growth factor 8)
- SOX2 (SRY-box transcription factor 2)
- FANCA (FA complementation group A)
- EFNB2 (ephrin B2)
- MIR17HG (miR-17-92a-1 cluster host gene)
- SHH (sonic hedgehog signaling molecule)
- FOXF1 (forkhead box F1)
- CHD7 (chromodomain helicase DNA binding protein 7)
- MTG2 (mitochondrial ribosome associated GTPase 2)
- PCSK5 (proprotein convertase subtilisin/kexin type 5)
- FANCB (FA complementation group B)
- NOG (noggin)
- MYCN (MYCN proto-oncogene, bHLH transcription factor)
- ZIC3 (Zic family zinc finger 3)
